adenine nucleotide transport
Mus musculus, Gene Ontology annotations

The directed movement of adenine nucleotides, ATP, ADP, and/or AMP, into, out of or within a cell, or between cells, by means of some agent such as a transporter or pore.

Identifier: GO:0051503
Parent terms: is a purine nucleotide transport
Child terms with annotated genes: ADP transport (12); ATP transport (22); NAD transport (5); 3'-phosphoadenosine 5'-phosphosulfate transport (2); cAMP transport (2); AMP transport (2); cyclic-GMP-AMP transmembrane import across plasma membrane (7); 5'-adenylyl sulfate transmembrane transport (2)
Aspect: biological process
Evidence codes: IEA electronic annotation; IMP mutant phenotype; ISO sequence orthology; ISS sequence or structural similarity

Genes annotated directly (4):
- Slc25a5 (solute carrier family 25 (mitochondrial carrier, adenine nucleotide translocator), member 5): involved in, IEA; ISO
- P2rx7 (purinergic receptor P2X, ligand-gated ion channel, 7): involved in, IEA
- Slc25a24 (solute carrier family 25 (mitochondrial carrier, phosphate carrier), member 24): involved in, ISS; IEA; ISO
- Slc25a23 (solute carrier family 25 (mitochondrial carrier; phosphate carrier), member 23): acts upstream of or within, IMP PMID:23344948 | involved in, ISS; IEA; ISO

Further genes annotated to more specific terms (33):
- Slc25a17 (solute carrier family 25 (mitochondrial carrier, peroxisomal membrane protein), member 17)
- Slc17a9 (solute carrier family 17, member 9)
- Ank (progressive ankylosis)
- Lrrc8a (leucine rich repeat containing 8A VRAC subunit A)
- Calhm6 (calcium homeostasis modulator family member 6)
- Slc35b3 (solute carrier family 35, member B3)
- Adcy10 (adenylate cyclase 10)
- Slc19a1 (solute carrier family 19 (folate transporter), member 1)
- Calhm3 (calcium homeostasis modulator 3)
- Abcc4 (ATP-binding cassette, sub-family C member 4)
- Panx1 (pannexin 1)
- Slc25a41 (solute carrier family 25, member 41)
- Slc25a42 (solute carrier family 25, member 42)
- Abcc5 (ATP-binding cassette, sub-family C member 5)
- Abcc6 (ATP-binding cassette, sub-family C member 6)
- Lrrc8b (leucine rich repeat containing 8 family, member B)
- Slc25a53 (solute carrier family 25, member 53)
- Slc25a31 (solute carrier family 25 (mitochondrial carrier; adenine nucleotide translocator), member 31)
- Slc25a51 (solute carrier family 25, member 51)
- Shoc2 (Shoc2, leucine rich repeat scaffold protein)
- Slc25a4 (solute carrier family 25 (mitochondrial carrier, adenine nucleotide translocator), member 4)
- Slc25a47 (solute carrier family 25, member 47)
- Slc35b2 (solute carrier family 35, member B2)
- Cd47 (CD47 antigen (Rh-related antigen, integrin-associated signal transducer))
- Slc35b1 (solute carrier family 35, member B1)
- Slc25a25 (solute carrier family 25 (mitochondrial carrier, phosphate carrier), member 25)
- Lrrc8c (leucine rich repeat containing 8 family, member C)
- Gja1 (gap junction protein, alpha 1)
- Slc25a54 (solute carrier family 25, member 54)
- Calhm1 (calcium homeostasis modulator 1)
- Lrrc8e (leucine rich repeat containing 8 family, member E)
- Slc46a2 (solute carrier family 46, member 2)
- Calhm2 (calcium homeostasis modulator family member 2)
